# GO0031402 sodium ion binding

Organism: Rattus norvegicus
Source: miEAA, miRWalk GO mature

microRNAs (3):
- rno-miR-214-3p
- rno-miR-223-3p
- rno-miR-494-3p
